Organism: Mus musculus
Source: PANTHER Pathway, Enrichment Map gene sets
Note: members projected from human orthologs

Genes (21):
Adcy2, Gnai2, Gnb1, Gnao1, Gngt2, Gnb4, Gng4, Pomc, Gnb2, Gng8, Gnai3, Gng12, Gnai1, Gng2, Adcy7, Gnb5, Gnb3, Oprd1, Gng10, Gng7, Gng3

Pathway: Opioid proopiomelanocortin pathway
Identifier: P05917
